Organism: Homo sapiens
Source: Enrichr library GO Biological Process 2026
Set type: genes annotated to a Gene Ontology biological process
Resource: http://www.geneontology.org/

Genes (25):
ADIPOQ APOA2 EIF2B1 EIF2B2 EIF2B3 EIF2B4 EIF2B5 GCK GCKR GPLD1 GYS2 HNF4A IRS2 LPL MAFA NEUROD1 PFKL SELENOS SELENOT SLC2A5 SLC30A8 TCF7L2 THBS1 VAMP2 ZBED3

Gene list: Response to Hexose (GO:0009746)
